HOXC9-25013753-NEUROBLASTOMA BE2-C-HUMAN
Homo sapiens, Harmonizome dataset ChEA Transcription Factor Binding Site Profiles

Study: PMID:25013753
Set type: transcription factor binding site profile
Association: gene-transcription factor binding site profile associations from low-throughput or high-throughput transcription factor functional studies
Measurement: association by data aggregation

Genes (1980):
ATG4B, B4GALNT1, PAFAH1B3, RBM33, PHLDA1, ACTR6, MIS18A, CRIPT, SPTY2D1, MFAP1, NANP, BRMS1, GOT1, ZNF335, NMT1, RPS7, CCDC181, DPY30, TMEM169, ZNF283, ZNF568, COA6, BECN1, NUSAP1, MC4R,
ZFYVE26, RXRB, LGALS1, TCHP, IPO8, GOSR1, EDRF1, H2BC13, RAD52, GTF2A2, LRSAM1, WDR45B, ZNF175, KBTBD6, LRRFIP2, COASY, GOLPH3, SMCR8, MRPS27, ATP5F1E, SUPT16H, SAMD14, SEC61G, RPS19, DNAJC19,
ZNF441, CFAP126, RAD1, SLC26A7, HAUS8, USP3, SRP72, RBSN, CCND1, NDUFB7, NDUFAF2, ZNF140, ZNF248, PSPH, RPL38, TMEM51-AS1, GPKOW, NDUFV1, RPL7L1, ZMAT2, COG7, PPARGC1A, ERO1B, LRRN3, HNRNPA1L2,
SEPTIN7P2, NCOA4, CLSPN, CCDC39, CUL7, ZWINT, CATSPERG, TMEM208, KPNB1, PIGL, DNAH6, ZNF493, KLHL24, SIVA1, POLE, TOMM5, GEMIN7, EEF2, ZNF776, RBM19, PSMB2, CWF19L2, POFUT3, PITRM1, CCDC159,
NAPA, RPS27A, NPLOC4, LGALS3BP, MIR125B1, ZNF540, OAT, CPEB1, ATF7IP, RPA2, IDH3B, VTRNA1-1, LINC01547, TBC1D15, RNF181, RPN1, KIAA0753, KGD4, AGER, FNIP1, AP5Z1, KIFC1, NRAS, PCDHGC3, GDAP1,
SLC38A7, PRPF38A, RPS8, YIPF3, CIAO3, EZH2, TRMT10C, ZNF354B, TMED1, IPPK, ABCD4, IER5, SUPT5H, ACTR8, PDRG1, YJU2, CFL1, PGBD2, PDIA2, ZC3H15, ALG1, FGD4, GON4L, NDC80, PRDM10,
ZNF37BP, ALS2, THAP9, ABCB6, C16orf46, CCNC, RAB29, INIP, C14orf119, WRAP53, ADAMTS4, EXOSC1, HINT3, DMTF1, SURF6, ARL13B, MRPL53, NUDT17, ALKBH8, VPS16, PTCD1, POP7, WDFY1, KPTN, RUFY4,
COX7C, EID2, ARL2BP, NOP16, CEP164, MLLT11, TP53TG1, RNF8, MAPK14, UBL7, GEMIN6, JMJD1C, DEF8, MIR1286, WASL, TLX1, ATP5MF, SEPHS2, FKBP15, GPATCH11, MFSD11, SLC25A3, SPNS1, SMG8, MRPL4,
ANGPT2, ABCA15P, NSUN4, TMEM167A, RUVBL1, MGAT4C, LOC100272217, MRPS28, NDST2, CEP68, HTT, MIR320A, TUT7, GFM2, TYW1B, PRPF18, ZFP1, SCAND2P, CCDC47, DLL1, RANBP1, UBOX5, ASB8, H2BC5, MRPS31,
CENPP, BORCS7, SNORD101, TTC9C, CUL9, ZNF155, MRPL54, LOC100128164, GJC3, MRPS17, ZNF17, SRRD, TBR1, MMACHC, ARHGAP5-AS1, SPOUT1, BIVM, ZNF780B, WDR90, CNIH4, DPYSL2, ZNF767P, GLO1, KIF3B, ZNF256,
UCHL1, MPP2, PEX16, DCXR, TRMT2A, DCP2, ECHDC1, ZNF484, KLHL3, HIF1AN, PHOX2B, RND1, TRIM41, LMAN2, VPS72, MAP3K13, MRPL28, LRRIQ1, CCDC117, CTTNBP2NL, SLC7A11, PIH1D2, PSMD4, KATNIP, ZNF429,
ADAMTS17, ZNF572, LMO4, DDX51, HARS2, PEX39, ATIC, ZDHHC4, PRRC2C, ZBTB3, ARL2, CEP43, ZNHIT6, PDIA4, SUMF2, PSMB6, SLC25A44, SARNP, TARS1, PPP3CB, EEF1E1, SMYD5, DNAAF8, NDUFAF4, DDOST,
COPS7B, CHD1L, AASDH, PSME3IP1, ATG9A, MAP2K6, MRPL12, EIF3L, KIAA0408, PDK2, DNTTIP2, CELSR3, CORO2A, NUDT13, NAE1, DYNC2I1, NAA38, VIPAS39, MAPDA, L3MBTL2, NME1, RFC3, CCT6A2P, H2AC12, CEP126,
EPDR1, DCAF4, APH1A, PXMP4, MORC3, LINC00473, ATF6, ZNF626, RPL36A, OTOP3, DPY19L2, SIRT4, DNAAF10, TCP1, POLE3, MBNL2, TUBGCP6, BUB1B, NEAT1, TYW3, MAST4, MTERF4, HAND1, SCAMP1, CCDC9,
XXYLT1, RAB5C, CALCRL, SLC30A6, YIF1A, GOLT1B, CSE1L, BCAS3, ZNF426, SGF29, CSAD, ZNHIT3, FARSA, ADCK1, ST6GALNAC5, CANT1, ISLR, MRPS24, TAF1D, THEM4, RBM25, RPL22L1, LOX, FOXRED1, SCP2,
CLASP2, DEPP1, SF3B6, LZTFL1, CHURC1, USP30, NDUFA6, JPT2, CHTOP, LOC654342, ZNF625, CNIH1, SCFD2, CCDC61, SYT1, HNRNPR, NOSIP, SCG2, EPRS1, KCNH1, ELP4, SNRPB2, FAM66C, YOD1, METTL3,
LGTN, SIKE1, WBP2NL, DRC4, TIMM17A, APOBEC3C, RPL17, TRNT1, SLC36A1, QPRT, PCDHB1, FBXO46, ALKBH6, UBL5, ATAD3A, SUMO2, SCOC, GTF2IRD1, ZNF277, AAMP, COMMD9, RPL37A, HADHA, RSF1, RAB14,
CCT5, GRN, IFFO1, NDUFAB1, ANLN, LOC401242, PDSS2, DNAJC30, NCAPD2, H2AJ, STX17, OXA1L, PHKG2, AKIRIN1, GMPPA, RNF121, SLC38A6, RPP30, TSPAN31, LYL1, ITPR1, ZNF678, ZNF562, DDIAS, SSR2,
BOD1L1, TADA1, IFT70B, RPS26, PRKCZ, XRRA1, ATF6B, RUFY3, PDCD11, PHAX, RGL2, H2BC10, RUVBL2, CD46, TPD52L2, RABIF, ESRRG, LYSMD2, BFAR, PRPF3, SNX11, VPS25, MRPL35, ACTL6B, CLPP,
TIAL1, FAM13A, TMED4, LMTK2, ARID5B, ZNF219, BNIP1, DHRS7B, MED10, ZNF133, ZNF586, SNHG11, NOL6, PFDN6, POLR1A, TMEM69, LOC646999, TUT1, LSG1, EIF3E, STK16, GOLGB1, SHLD1, TMEM161A, TNRC6B,
C11orf65, METTL18, CCDC88A, TMEM18, POLR2J3, PILRB, GGT5, BLOC1S1, EHD3, NFYC, CINP, CCP110, TRUB1, ACBD6, MRPS14, KYAT1, VCP, ZNF700, C2orf69, ZNF737, PPP1R10, UQCRC2, LIPA, IPO4, HNRNPUL1,
ZNF143, SOX4, ZNF264, TNKS2, STX16, TESC, LOC653653, RABGGTA, SREK1IP1, ZNF773, SCO1, ZNF880, HMGN3, IVD, TDP1, PEX12, WSCD2, ZNF770, PUS1, CDC73, RAD54L, PIGM, POLD2, SNHG7, NDUFAF1,
PIK3IP1, KIF21A, XAB2, CADPS, IFT56, PROX1, MED21, C6orf52, GARS1, LONP2, ZNF274, HNRNPLL, RPS19BP1, STAMBP, LONP1, LMBR1L, INTS14, ALDH7A1, DRG1, KXD1, STARD4, ARGLU1, ZNF549, IRAK1BP1, SNORD32A,
GTSE1, HAUS5, RBM43, SDC1, UBE2B, SNAPC5, ELOVL5, UBE2E1, GPATCH3, ZNF814, HMG20A, ADGRE5, CCDC89, PGAP3, MEGF8, NAA60, OTUD6B, TBL2, MRPL40, AHCY, CLDN12, YTHDF2, CHD6, CBFA2T2, PCDHA2,
SMIM15, CHD4, TIMM44, FAM185A, ELP6, COLEC11, SNRPF, RPS24, EXD3, DRC9, CIRBP, DYNC2I2, RPS6, FAXDC2, RGS4, ORC2, LETMD1, ZNF233, CSDE1, TRMT1L, NUBPL, COMMD3, ZNF530, GTF2F1, DPH2,
CDC27, NELFE, RBM45, ERG28, ZNF622, MFGE8, PRR13, PNRC1, WDR53, MED29, NBN, HBS1L, ZSCAN32, INO80D, CLCC1, EMG1, KLF12, UHRF2, PTPA, ZNF548, CCNG2, ZNF528, LINC02381, TTC32, OXLD1,
TMOD1, PPIH, DUSP12, UNC5C, OSBP, COIL, AGFG2, CSDC2, TRA2B, ACTB, KANSL3, SNRPG, RLIG1, LOC145783, BCO2, TBP, CDC37, CDC16, ZNF169, MRPL27, MPHOSPH8, ZNF229, ZNF223, ATP6V1G1, NAT10,
ZKSCAN4, RMDN1, GALM, IFT140, DDX39A, SCAF1, B2M, RBM18, H2AC8, CDK4, SLC35B4, TIPIN, APBA3, VAMP4, TSLIG3B, PIGC, KPNA3, EYA1, GPALPP1, RRN3, MIR155, ATN1, PEX19, SBDS, ZBTB26,
SRP14, RAD9B, STRIP1, MTMR6, PTRH2, MRPL2, RNF2, AP1G1, LOC652276, IBTK, ZNF280D, ZNF461, IQCE, NR2C1, ATP6V0D1, POLH, RBMS2, CDC14A, PSMB1, MMAB, ANAPC2, DNAJC12, LUZP6, ZNF197, UQCC1,
GTF2B, NOP53, ZIC4, INPP5J, PCDHAC1, RPL30, SCN3A, HOXC5, ZNF230, THUMPD1, NKAPP1, ZNF689, POP5, EGR2, GAR1, BCAT2, DGCR6L, LOC286367, PSMB7, RSRC2, CCAR2, CLN3, ATP5IF1, TRAFD1, NUP54,
NIT1, INHA, ZNF454, DCAF5, RTTN, SLC39A1, ZNF268, ZNF234, ARL6, TUBE1, CFAP65, SYNGR4, FIG4, COQ10B, TSEN54, ZNF563, GRM7, RPS29, CLSTN3, GMFB, PPHLN1, ZNF205, GNE, CFAP57, ATP5F1D,
S100B, TSHZ1, SDR39U1, CSTPP1, WDR31, RPS9, NUP214, VPS50, NSUN6, SAP18, AP2S1, MZT1, ZNF138, SNORA17A, DLGAP5, CFAP20, CBX1, ZNF526, LRCH3, INO80C, MINDY1, TFRC, THSD1P1, MIX23, TM9SF4,
NUP43, ACBD3, SART3, CTDSP2, HELZ, ATP5MC3, FIZ1, ZNF512B, HGF, NABP2, RAB21, ALG3, MIA2, CCDC32, BCS1L, EIF4B, ABLIM1, DDX21, ABRAXAS2, POLR2H, MMS19, UBA5, RTCA, PACRGL, IP6K2,
ZBTB6, CLDND1, CIPC, TMX1, RWDD2B, TWNK, GPC2, NINJ2, ZNF573, MGC72080, PYGO2, DIS3L2, MYH7B, TCP11L2, DENR, BAK1, MAML2, TRIR, NAV1, AKR1E2, NAF1, CLEC16A, ZNF599, NHSL1, PSMA3,
POLR2I, BCDIN3D, ABT1, SUOX, CS, RNF4, DISP1, FOS, COX6C, SPOCK2, CHGB, E4F1, SLC12A3, PNPLA8, TLR10, NOP58, MRPL19, ACTR2, GPATCH2, SAMD15, NR0B2, PLEKHH2, BIRC6, NRBP1, LMLN,
LBH, OSGEP, SPEG, ZNF267, P2RX7, YIPF4, YKT6, THAP1, PSMC1, DHX36, GPATCH4, QTRT1, ORC6, ZZZ3, LINC02875, RPS25, MED18, LRWD1, SNRPB, ZNF627, LOC150776, ZNF707, C15orf40, LDLR, NBR2,
IMP3, DAGLB, RAB3A, EID2B, ZNF92, TBC1D23, ZNF350, DNAJC27, ZNF790, SPICE1, INTS12, MIS18BP1, RMRP, CPEB4, MCL1, ITPR2, TTC14, CEP89, ABHD16A, PEMT, ZNF3, SLC38A9, HIRIP3, SEMA6A, PPP2R2B,
SF3A3, CYB5D2, ARL15, SNX15, GNPTG, TRIM11, SKP2, HOXD8, ZNF671, MTHFD1, DHX38, NR1H2, BDP1, AQP10, DMAC1, SNRPA, GTF3C2, FEM1C, TRAPPC8, INTS6, AGPAT4, STRAP, CHN1, LRRTM4, MRPL16,
ZBTB43, METTL1, CIAO2A, CLTC, MAN2C1, TBC1D19, AFG2B, RAB18, PPIG, APBB3, MTMR2, EEF1B2, RAF1, GUSBP1, GTF3C6, FAM76B, ATG14, RSL1D1, NOAZFP, DNAJC7, MTPAP, YME1L1, CAB39L, MRPL30, EXOG,
TTC27, CDKAL1, ZNF500, PROSER1, HSPA1A, SRRM2, TSFM, FAM8A1, PAFAH2, ZNF501, GPHRA, PSPC1, ARL1, RNF25, CARS2, CFAP251, JMJD4, NAGPA, IK, E2F6, FASTK, ARPC1A, ZMYND8, COMMD2, TCF7L2,
C6orf89, SWI5, MED1, FOSL2, TASP1, RNF115, LYN, PLEKHM3, POLL, LARP4, SSR1, TMEM116, CFAP119, IFTAP, ADRB2, KDM5A, ZSCAN20, PHGDH, TYW2, HOXC10, FGFR1OP2, PPP1R15A, PPIL1, GYS1, CSGALNACT2,
ZNF879, MON2, NGRN, FBXO33, HSCB, LOC283922, RPS6KB2, SLC30A5, CEP135, NHP2, ZNF785, FNTB, BCL7A, ACOT8, HAUS6, HSPA14, ALG2, TNIK, AQP1, LURAP1L, MAB21L1, TEFM, NIPBL, FAM216A, CNOT4,
CSTF3, IER3, NOLC1, NBAS, ACAD10, MRPL46, KDM8, C6orf120, LOC730668, ESF1, XTBD1, ZNF585B, VPS35, GPR85, MORN4, MIR330, PRPF38B, AIRIM, CWC25, HDDC3, ERMP1, VPS39, NUDT16, ZNF747, RECQL5,
DZIP3, PGBD4, HSPB1, RPL24, MRPL18, TTC31, ATP5ME, MRPS10, PPOX, ZNF317, ZNF24, VTRNA1-2, IER2, ATG16L1, SMG5, DNAJC9, SNRPD1, CACTIN, H4C3, PPP6C, NUDT21, EIF3G, ZNF431, NEK3, SNORA32,
FGF9, RRP12, HSP90AB1, C19orf53, SGK1, ZNF649, UCK1, AMN1, PML, PAN2, CELF3, SLC6A15, AARS2, TAF11, INTS9, RPL7A, LINC02913, SELENOW, ZNF30, DPH3, GNRHR2, ABHD2, DHODH, ALG10, FTO,
CEP295, ZNF578, CDK15, MTMR9, H3C7, MTRF1L, DPY19L2P2, RAB3GAP2, MIR7-3HG, MED23, CHSY1, BRD3, TRIM26, H1-4, CDK5RAP1, PUS7L, DHX34, KNOP1, MRPS15, TTC1, SIRT6, SRGAP3, TRIM4, CALU, DPH1,
GOPC, WARS1, DNAJC2, GCC1, DDX1, ADPRS, SYS1, NUP205, SPA17, NARS1, ZC3HC1, GTF2F2, SNORA13, H3C10, TOMM34, AP3M2, BCLAF1, ZNF577, LOC91450, MTFR2, RPS15A, FTL, MRPL45, SHCBP1, TRMT112,
EXT1, NDUFS4, EXOSC8, C5orf15, KBTBD4, FXN, MLF1, ETNK1, PALB2, ANKRD13C-DT, FAM53C, RUNX1, ZMPSTE24, ARL6IP5, SFR1, COX5B, LRRC4C, SLC16A14, ZNF804A, RBMS3, ZSCAN23, PRMT7, CCNL1, SMIM7, METTL2A,
ZNF304, RANBP10, DPF3, ANGEL2, QRSL1, SLC7A5P2, CPLX2, DMAP1, LLPH, ZNF211, NDUFA9, TIMM9, SACK1D, SCARNA2, TRMT13, GTF2E1, SBDSP1, PDP2, SNU13, ARHGAP18, MAGOHB, ZNF285, PSMA2, DIPK2A, EEF1AKMT2,
ATP6V1D, NAPEPLD, ARPC3, IMMT, NSUN5, NAALAD2, COX7B, ATP2A2, DLD, ASNSD1, LGMN, ZNF440, GINS3, MTREX, SNRPD3, POLR2J4, ZNF738, POT1, H3C1, IREB2, NMNAT1, SNHG20, SRSF3, METTL2B, ARPP19,
SCN2A, PIGT, SOX2, MMUT, ZNF670, HEMK1, PNP, RPL32, ZNF502, CENPA, TAF1A, DAXX, MAFB, SELENOK, RDH11, RPTOR, ZNF286A, FAM111B, MC1R, THYN1, PLRG1, TPX2, TRIM45, SNRNP35, TMEM126B,
DPM3, GFOD1, TRIOBP, RHOC, TMEM230, RANBP6, PNISR, SERTAD1, IFT46, MDH2, RAP1B, NUP35, NCEH1, ACBD5, EXOC4, CARD9, MRPL20, BTN3A1, DPP6, WIPF2, KCTD20, BACH2, PRPF40A, SZRD1, ABCA11P,
TMED7, XPNPEP3, MAP1B, MIEF2, CDK17, COX14, MAD1L1, CHERP, ATP6V1E1, VEZT, WDR11, PGAP4, RNF44, C16orf86, SPHK2, TMCC2, MRPS30, PFDN5, RPL15, FDX1, HES1, RPL3, NCSTN, STRADA, MICU1,
SETDB1, USP39, DHPS, FLJ30679, SNRNP70, POLR3G, VPS26C, CCDC175, WDR4, GUF1, RNASEH1, CUTC, FIGNL1, CLHC1, ZNF91, NBR1, HINFP, MPLKIP, PSMB5, GOLGA3, THOC5, GABPB2, MTO1, MUTYH, SNAP25,
RHOB, ACTL6A, TMEM101, ZKSCAN8, SELENOH, ZNF846, KRTCAP2, PAK5, WDR87, RGS5, MINDY3, H4C4, KLHL25, HSPA2, DBF4B, MAB21L2, TMEM209, DNAAF2, SNHG12, ZBTB49, TBX3, BUD31, BCL9, C11orf71, BRD3OS,
VPS41, RUSF1, ADAT2, FNTA, PIK3R3, CSNK2B, CEBPZ, CSKMT, SAMM50, SENP7, RNF111, MGAT1, SLC5A6, KLHL11, LIX1L, MRPS21, TIA1, KRABD5, DBT, DNAAF3, NRP1, NOC3L, ZFYVE27, SCD, ZNF862,
SNHG5, HJURP, FAM13C, MIR335, C11orf58, DCAF16, PSMC4, SNHG10, GAS5, GEMIN5, TYK2, NHLRC2, MTRFR, CSNK1G1, TRIM27, SNX17, LOC100379224, DUSP6, SDHD, HLX, NOL12, PRDM8, EIF3K, LOC152225, TAF1C,
CHCHD5, RSBN1, JUNB, RPS3A, SLC35A3, GADD45G, KDM4D, ZCCHC3, E2F4, TGDS, COPS3, OGG1, SLU7, MRPL34, RDH14, SCAMP3, AMBRA1, JADE2, NSUN3, NOTCH2NLA, GALK2, MRPL3, AKAP8L, ZNF148, CDR2L,
SEC22B, KAT5, ZSCAN22, ING3, DNM1L, MPDU1, MRPS18A, PCNA, MAX, CCDC80, SLC2A3, H2AC21, GXYLT1, ZNF680, ID1, TTF1, IER5L, NOP14, PAK6, PIGG, DPAGT1, RFXANK, CHCHD2, FAHD1, C12orf43,
ZNF629, DROSHA, HUS1, DRG2, PNPLA6, PTPRG, YAE1, ZNF292, DUS2, RBM48, ATG5, FBXO31, STOX2, APOL2, PNPO, FANCF, MCFD2, HROB, LTN1, TIMM29, LAPTM4B, TAFA2, HOXC9, H3C11, STC1,
OSCP1, THAP6, SHISA4, CENPH, LOC728323, ADAMTS5, RAMAC, LANCL1, HLTF, KIF18B, RFX3, CCDC90B, TBCC, ALKBH2, CHRNB2, RPL31, ULBP2, PPCDC, CCDC150, DOP1A, JPT1, UBFD1, NDUFA12, CSNK1G3, BBS12,
EIF2B1, HABP4, ZKSCAN1, GTPBP8, TMEM167B, RBPJ, MGME1, ZWILCH, ZNF419, PSMC6, DPH5, BLOC1S5, RTCB, CFAP69, CDC123, CAAP1, PRIM1, CFAP68, NUP93, ARMC8, DCLRE1C, NIP7, DHX8, ZNF772, TMEM184C,
ZNF684, DNAJB12, ATR, TMEM115, DCTN6, HDX, TSC1, CNST, KDM5C, NUP58, HLA-L, USE1, AGA, CWF19L1, ACYP1, ZNF414, H4C16, PIBF1, GFER, ZNF775, DGUOK, PPM1K, ZNF780A, H4C9, TMEM109,
DBI, PIP5K1A, HNRNPH3, PRKCSH, ACSL3, SLC22A17, SAXO6, JADE1, KLHL12, NDUFB5, RPL37, RPS16, EXOSC2, GATAD1, C1orf216, TYW5, MED27, FBXW9, DUSP5, ETFDH, PKIB, MRE11, MTHFD2, TMEM198, IFT80,
PTK2B, ANKMY2, RIT2, BTF3, ERCC5, CYB561D1, MRFAP1L1, RAB2B, VCAN, POLR1HASP, TMBIM6, TMEM102, DSTYK, KARS1, ZNF555, ULBP3, PMS2, MSRB1, CCDC121, TACO1, ODAD4, TUFM, CCDC191, IBA57, PSMC2,
MRPL48, RNF41, DCTN3, POR, RBM22, NTHL1, BCL2L13, NRP2, RPAP1, CDC23, BAZ2B, COMMD4, FTH1, AQR, UQCRH, OS9, EIPR1, UQCC3, ZNF224, LHX5, HMMR, SYCE3, LRRCC1, ACOX3, PSMB4,
AFG2A, SF3A2, RACK1, ZNF107, ZNF462, NUAK2, P2RX6, CATSPERD, DYRK1B, NEMF, FAM218A, TUBGCP5, ADSL, CHUK, PSMD9, MRPL55, ERP44, TMEM135, UNK, MKNK2, RPP21, INSYN2B, FYCO1, PIGO, RFT1,
TOMM22, MRPL39, SAR1B, PSMB3, EXOSC3, RIOX1, BCL10, SIRAL1, JTB, CCDC126, RPL26, PRDM2, GTF3C5, RBM14, MAP3K7, TBX2, LDAH, LIX1, H2AC17, VPS52, PTPN9, LMO1, TP53, CUEDC2, TULP3,
SRSF5, MRPL50, MDP1, DRAM2, ZNF491, POP4, TRIM59, DCP1B, TMEM94, RPF1, DAZAP2, NDUFS8, NOL7, KIAA1586, FAM120AOS, CCDC86, CCNG1, ASB16, H2BC26, CDK7, ACAD9, ACTN1, ITGB1BP1, SPRYD4, CREBZF,
ODR4, HSBP1, MRPL44, TMEM126A, EMC4, COQ4, NDP, NDUFA13, RBM28, SPOP, LOC100270746, ZNF75A, ZBED11, FLRT3, MBOAT7, JAK2, SNRPE, NSMCE1, JPX, ZNF85, TAS2R20, HSD17B12, ZNF709, DYNC1I2, GOLGA5,
EFCAB10, WDR48, METTL14, SAMHD1, ARPC5L, LTV1, VWA5A, PYCR2, PGS1, RPS15, NCOA3, RALGAPA1, UBB, SNRNP27, ZC3H11A, NOB1, IFI27L1, DPP8, MSH5, DNAJC6, CCDC157, ZNF497, FAM161B, CCDC28A, CCT6B,
ST8SIA4, SON, NOP2, CPEB3, CYP3A5, MED12L, DLST, PSAP, ACOT2, PLXNA2, C10orf88, SMAD6, DDX47, BET1, SLC25A38, RFC5, ANAPC13, MTERF2, AVPI1, RNF31, RPS28, ZNF184, CDKN2A, RPL26L1, MEG3,
ZNF483, BOLA1, ASB6, C5orf34, CBLL1, ZMYM5, RNF150, ZNF343, SNHG8, CBX5, MTCL3, PYM1, TP53BP1, TMEM258, SUPT4H1, HERC1, RNPC3, MIEF1, MIR2277, MGAT2, GMNN, ZKSCAN8P1, DDX46, GABPA, CCDC9B,
ZNF490, ZNF90, RCL1, RPH3A, ABCC5, DNAJC17, BCL2L2, ABHD13, POLD3, CTH, NFU1, VKORC1, PIGY, ELOVL6, RBL2, NME7, HMGXB4, AARS1, EIF2A, LEO1, H2BC7, CDC20B, FKBPL, SNIP1, RPLP1,
SV2A, RGS9, TRIP4, DRC7, ZNF271P, FBXO28, FUCA2, SLC39A6, TEF, PLCXD3, SETD4, ZNF708, RPL10A, MDM4, SERTAD4, HIBADH, THAP4, MED6, ZNF284, NCAPH2, PTMA, MRPS16, OBI1, SAPCD2, KIFBP,
OCEL1, RNF216, CDON, ESCO1, APLP2, NECAP1, MRM2, LOC728613, FSIP1, RAD51B, PCDH15, TAX1BP1, USPL1, TSNAX, MYG1, THAP5, TMEM186, ARV1, RNF216P1, ZNF766, ATCAY, ZCCHC8, MTIF3, GCH1, SF3B4,
IRF9, CPEB2, WDR47, VTRNA1-3, RSPH14, COX6B1, MIGA1, RNFT2, UTP15, TRMT61B, IFIT1, FKBP10, MTX3, SCAND1, ORC3, H2AC16, NF1, ANAPC5, ZSCAN21, MFN1, LARS1, ZC3H7B, EOGT, RPS2, MED4,
FLAD1, NUCLEOLIN, LSM4, WDR81, RAB7A, CAT, TTC4, TOMM20, LEMD3, TCTA, SDAD1, FCF1, BUB3, PRKAB2, MRPL52, INTU, SAP30L, ARMCX1, PPWD1, GGA1, PPAN, ESD, MRPL9, DNAJC11, DRC2,
PRKAG3, LOC100289511, H1-3, TBC1D13, UBAP1, ZNF774, ADAR, GTPBP4, CLNS1A, LYPLAL1, BBX, CUTA, RAB3C, NME5, SCN2B, TOPORS, OVCA2, SNHG1, RINT1, CIMAP1C, HMGB1, NFKBIA, METTL25, H1-2, CTU1,
POU2F1, ZNF471, SLC25A36, TTLL1, NOP10
